Organism: Homo sapiens
Source: DisGeNET, curated associations
Class: Disease or Syndrome

Associated genes (4):
- PREPL (prolyl endopeptidase like): score 0.68; CTD, GENOMICS_ENGLAND, ORPHANET; 4 papers
- SLC3A1 (solute carrier family 3 member 1): score 0.57; CTD, ORPHANET; 2 papers
- CAMKMT (calmodulin-lysine N-methyltransferase): score 0.52; CTD; 1 papers
- PPM1B (protein phosphatase, Mg2+/Mn2+ dependent 1B): score 0.32; CTD; 1 papers

Disease: Hypotonia-Cystinuria Syndrome
UMLS: C1848030
